Organism: Canis lupus familiaris
Source: Gene Ontology annotations
Aspect: molecular function
Evidence codes: IBA biological aspect of ancestor; IEA electronic annotation

Genes annotated directly (4):
- UBR1 (ubiquitin protein ligase E3 component n-recognin 1): enables, IEA
- SESN3 (sestrin 3): enables, IBA; IEA
- SESN2 (sestrin 2): enables, IBA; IEA
- SESN1 (sestrin 1): enables, IEA

GO term: L-leucine binding
Binding to L-leucine, 2-amino-4-methylpentanoic acid.
Identifier: GO:0070728
Parent terms: is a amino acid binding; is a carboxylic acid binding; is a cation binding
